Set: Addison Disease
Species: Homo sapiens
Database: Harmonizome dataset DisGeNET Gene-Disease Associations
Link: https://www.disgenet.org/browser/0/1/0/C0001403
Set type: disease
Association: gene-disease associations curated from genetic association studies
Measurement: genetic association by data aggregation from genome-wide association and other genetic association studies

Genes (101):
- PEX11B (peroxisomal biogenesis factor 11 beta)
- NUDT11 (nudix hydrolase 11)
- PEX6 (peroxisomal biogenesis factor 6)
- HLA-DQB2 (major histocompatibility complex, class II, DQ beta 2)
- HLA-DRB1 (major histocompatibility complex, class II, DR beta 1)
- GLUL (glutamate-ammonia ligase)
- IL15 (interleukin 15)
- IL22 (interleukin 22)
- UGT2B28 (UDP glucuronosyltransferase family 2 member B28)
- HLA-B (major histocompatibility complex, class I, B)
- HLA-DQB1 (major histocompatibility complex, class II, DQ beta 1)
- TCTN3 (tectonic family member 3)
- MT-ND1 (mitochondrially encoded NADH dehydrogenase 1)
- PEX13 (peroxisomal biogenesis factor 13)
- PTPN22 (protein tyrosine phosphatase non-receptor type 22)
- NNT (nicotinamide nucleotide transhydrogenase)
- RBM45 (RNA binding motif protein 45)
- MT-ND4 (mitochondrially encoded NADH dehydrogenase 4)
- FOXP3 (forkhead box P3)
- CDKN1C (cyclin dependent kinase inhibitor 1C)
- DDC (dopa decarboxylase)
- PEX16 (peroxisomal biogenesis factor 16)
- NUDT10 (nudix hydrolase 10)
- TNF (tumor necrosis factor)
- PEX26 (peroxisomal biogenesis factor 26)
- MC2R (melanocortin 2 receptor)
- GZMB (granzyme B)
- REN (renin)
- HSD17B4 (hydroxysteroid 17-beta dehydrogenase 4)
- IL2RA (interleukin 2 receptor subunit alpha)
- TPO (thyroid peroxidase)
- MT-CO1 (mitochondrially encoded cytochrome c oxidase I)
- GSTT1 (glutathione S-transferase theta 1)
- INS (insulin)
- SH2B2 (SH2B adaptor protein 2)
- POLR3B (RNA polymerase III subunit B)
- SUMO4 (small ubiquitin like modifier 4)
- CD14 (CD14 molecule)
- MICA (MHC class I polypeptide-related sequence A)
- HSD11B1 (hydroxysteroid 11-beta dehydrogenase 1)
- MTHFR (methylenetetrahydrofolate reductase)
- VANGL2 (VANGL planar cell polarity protein 2)
- CXCL10 (C-X-C motif chemokine ligand 10)
- PEX12 (peroxisomal biogenesis factor 12)
- GAD2 (glutamate decarboxylase 2)
- ANGPT1 (angiopoietin 1)
- TM7SF2 (transmembrane 7 superfamily member 2)
- FGD1 (FYVE, RhoGEF and PH domain containing 1)
- NCR1 (natural cytotoxicity triggering receptor 1)
- FCGR3A (Fc gamma receptor IIIa)
- PEX1 (peroxisomal biogenesis factor 1)
- GNAS (GNAS complex locus)
- BACH2 (BACH transcriptional regulator 2)
- CYP27B1 (cytochrome P450 family 27 subfamily B member 1)
- CYP21A2 (cytochrome P450 family 21 subfamily A member 2)
- KLK3 (kallikrein related peptidase 3)
- VPS51 (VPS51 subunit of GARP complex)
- ANGPT2 (angiopoietin 2)
- HSPA4 (heat shock protein family A (Hsp70) member 4)
- PRL (prolactin)
- PEX19 (peroxisomal biogenesis factor 19)
- PEX5 (peroxisomal biogenesis factor 5)
- GNAO1 (G protein subunit alpha o1)
- PEX3 (peroxisomal biogenesis factor 3)
- PROP1 (PROP paired-like homeobox 1)
- SGPL1 (sphingosine-1-phosphate lyase 1)
- HLA-DPB1 (major histocompatibility complex, class II, DP beta 1)
- NR0B1 (nuclear receptor subfamily 0 group B member 1)
- MT-CO2 (mitochondrially encoded cytochrome c oxidase II)
- CTLA4 (cytotoxic T-lymphocyte associated protein 4)
- NR3C1 (nuclear receptor subfamily 3 group C member 1)
- IL6 (interleukin 6)
- MT-ND6 (mitochondrially encoded NADH dehydrogenase 6)
- GLI3 (GLI family zinc finger 3)
- AIRE (autoimmune regulator)
- MT-ND5 (mitochondrially encoded NADH dehydrogenase 5)
- CD226 (CD226 molecule)
- PEX14 (peroxisomal biogenesis factor 14)
- GCG (glucagon)
- POMC (proopiomelanocortin)
- ABCD1 (ATP binding cassette subfamily D member 1)
- HLA-DOA (major histocompatibility complex, class II, DO alpha)
- STAT4 (signal transducer and activator of transcription 4)
- SAMD9 (sterile alpha motif domain containing 9)
- CLEC16A (C-type lectin domain containing 16A)
- IFIH1 (interferon induced with helicase C domain 1)
- IFNA4 (interferon alpha 4)
- CCL2 (C-C motif chemokine ligand 2)
- PEX2 (peroxisomal biogenesis factor 2)
- HLA-DQA2 (major histocompatibility complex, class II, DQ alpha 2)
- HLA-DQA1 (major histocompatibility complex, class II, DQ alpha 1)
- CYP11A1 (cytochrome P450 family 11 subfamily A member 1)
- POLE (DNA polymerase epsilon, catalytic subunit)
- STAR (steroidogenic acute regulatory protein)
- MRPS7 (mitochondrial ribosomal protein S7)
- VDR (vitamin D receptor)
- MT-CO3 (mitochondrially encoded cytochrome c oxidase III)
- PEX10 (peroxisomal biogenesis factor 10)
- CRH (corticotropin releasing hormone)
- NR5A1 (nuclear receptor subfamily 5 group A member 1)
- CIITA (class II major histocompatibility complex transactivator)
